Organism: Homo sapiens
Source: Probes & Drugs

Targets (5):
- CHRNA3 (cholinergic receptor nicotinic alpha 3 subunit): biochemical pActivity 9.0
- CHRNA6 (cholinergic receptor nicotinic alpha 6 subunit): biochemical pActivity 9.0
- CHRNB2 (cholinergic receptor nicotinic beta 2 subunit): biochemical pActivity 9.0
- CHRNB3 (cholinergic receptor nicotinic beta 3 subunit): biochemical pActivity 9.0
- CHRNB4 (cholinergic receptor nicotinic beta 4 subunit): biochemical pActivity 9.0

Compound: PD086134
